regulation of thalamus size
Rattus norvegicus, Gene Ontology annotations

Any process that modulates the size of the thalamus. The thalamus is a part of the diencephalon that is composed of the dorsal thalamus and the ventral thalamus.

Identifier: GO:0090067
Parent terms: is a regulation of anatomical structure size
Aspect: biological process
Evidence codes: IEA electronic annotation; ISO sequence orthology; ISS sequence or structural similarity

Genes annotated directly (1):
- Slc6a4 (solute carrier family 6 member 4): involved in, ISS; IEA; ISO
